Organism: Homo sapiens
Source: Enrichr library ClinVar 2025
Set type: genes associated with a disease
Resource: https://www.ncbi.nlm.nih.gov/clinvar/

Genes (43):
ABCG5, ACBD5, ACTN1, ACVRL1, ANKRD26, AP3B1, AP3D1, ARPC1B, COL5A2, CYCS, ETV6, FGA, FLNA, GALE, GATA1, GBA1, GFI1B, GGCX, GNE, GP1BA, GP1BB, GP9, HPS5, ITGA2B, ITGB3,
LYST, MASTL, MCFD2, MECOM, MPIG6B, MPL, MYH9, NBEAL2, PTPN11, RUNX1, SLC45A2, STXBP2, THBD, THPO, TUBB, VWF, WAS, ZNF160

Gene list: THROMBOCYTOPENIA
